# age related macular degeneration 12

Organism: Homo sapiens
Source: Alliance of Genome Resources disease annotations
Evidence codes: IAGP association of genotype and phenotype; IEA electronic annotation

An age related macular degeneration conferred by mutation in the CX3CR1 gene on chromosome 3p22.

Associated genes (1):
- CX3CR1 (C-X3-C motif chemokine receptor 1): implicated via orthology, IEA based on Cx3cr1 (Mmu) | implicated, IAGP

Identifier: DOID:0110024
Synonyms: ARMD12
Parent terms: is a age related macular degeneration
